Transcription factor: Ptf1a (pancreas specific transcription factor, 1a)
Organism: Mus musculus
Source: UniBind robust binding sites (part 4 of 5)
Method: ChIP-seq peaks with a well-placed motif match, within 1000 bases of a transcription start site; from most of the collection's experiments

Genes with a site, most supported first, continued:
Slc25a29, Mir667, Dync1h1, Gm35558, Hsp90aa1, Wdr20, Mok, 4921507G05Rik, Gm26912, Zfp839, Tecpr2, Cinp, Gm48405, Tnfaip2, 2810029C07Rik, Trmt61a, Gm15996, Zfyve21, Xrcc3, Atp5mj, Mir203, Adss1, Akt1, Cep170b, Mir6940,
Tedc1, ENSMUSG00000106420, Dync2i1, Esyt2, Gm48079, ENSMUSG00000101814, Rapgef5, Dnah11, Itgb8, Speer6-ps1, ENSMUSG00000096107, Asb13, Net1, Akr1c19, ENSMUSG00000053499, Pitrm1, ENSMUSG00000113241, Adarb2, Gm48262, Larp4b, Gm48890, Gm48870, Chrm3, Mtr, Lgals8,
Gm30239, Ero1b, ENSMUSG00000065158, Lyst, B3galnt2, Gm48017, Psma2, Mrpl32, Inhba, Rala, ENSMUSG00000113528, Stard3nl, Gm42683, Zscan26, Zkscan4, H2ac13, H2bc13, ENSMUSG00000105014, H2ac14-ps, H2bc14, H4c11, H4c12, H2bc22, H2ac22, ENSMUSG00000106281,
H4c17, ENSMUSG00000105256, H4c18, ENSMUSG00000106440, Mir1983, Gm11292, H4c9, C230035I16Rik, Btn1a1, H3c8, ENSMUSG00000105109, H3c7, H2bc9, H4c6, H2bc7, H2ac7, ENSMUSG00000105924, H2bc6, ENSMUSG00000080741, H1f4, H1f2, H4c1, H1f1, Gmnn, BC005537,
Acot13, Tdp2, D130043K22Rik, A330102I10Rik, Cdkal1, E2f3, Gm22330, Serpinb9, Nqo2, Bphl, 1700011B04Rik, Cdyl, Rpp40, Gm48746, Gm48763, ENSMUSG00000114708, ENSMUSG00000100760, Gm29458, Gm46411, Rreb1, Ssr1, Txndc5, Ofcc1, Gm47061, Tfap2a,
ENSMUSG00000114662, Pak1ip1, A730081D07Rik, Tmem170b, Gfod1, Ranbp9, Gm33630, Gm34276, Gm47523, Fam8a1, Kif13a, Nhlrc1, Rnf144b, A330033J07Rik, Zfp169, ENSMUSG00000053181, Fam120a, Wnk2, Card19, Bicd2, Fbxw17, Nxnl2, Gm47554, Shc3, Nfil3,
Sptlc1, Thoc3, Simc1, Arl10, Higd2a, Nop16, Faf2, Cdhr2, Tspan17, Gm31188, Unc5a, Uimc1, Zfp346, Nsd1, Prelid1, Rab24, Mxd3, Grk6, Fam193b, B4galt7, Ddx46, Gm28760, Neurog1, ENSMUSG00000110477, Slc25a48,
Fbxl21, Smim32, Mir874, Hnrnpa0, 1700066J03Rik, Gm47359, Gm34558, ENSMUSG00000114526, Golm1, Isca1, ENSMUSG00000089875, Tut7, ENSMUSG00000114354, Gm48488, Gas1, Fbp1, Ptch1, ENSMUSG00000102282, Gm30709, Zfp367, Gm47513, Prxl2c, Ctsl, Slc71a2, Zfp712,
ENSMUSG00000114516, Gm17039, Gm28044, Zfp953, Zfp429, Zfp459, Zfp874b, Zfp58, Zfp748, 9430065F17Rik, Zfp729b, Zfp738, Zfp85, Zfp273, Krabd5, 4930525G20Rik, Fastkd3, Mtrr, Srd5a1, Nsun2, Med10, ENSMUSG00000114038, Irx1, Ndufs6, Pdcd6,
Sdha, Ccdc127, Zfp72, Zfp825, Gm49763, Erap1, Gm48302, Glrx, Slf1, 2210408I21Rik, Arrdc3, ENSMUSG00000089827, Polr3g, Mef2c, ENSMUSG00000050334, Gm8447, Vcan, Zcchc9, Fam151b, Serinc5, Cmya5, AW495222, Lhfpl2, Scamp1, Gm22661,
Aggf1, Gm50469, Polk, Cert1, Hmgcr, Gfm2, Nsa2, ENSMUSG00000097932, Ankra2, Utp15, Btf3, Gm9828, Fcho2, Map1b, Gm47158, ENSMUSG00000103545, Bdp1, Naip2, Gm24261, Rad17, ENSMUSG00000052293, ENSMUSG00000078941, Cenph, Ccnb1, Gm29502,
Srek1, Dimt1, Kif2a, 3830408C21Rik, Zswim6, Plk2, Mier3, Map3k1, Ankrd55, Plpp1, Mtrex, Dhx29, Mir449c, Cdc20b, Cspg4b, Arl15, Ndufs4, Pelo, Gm10734, Gm18759, Parp8, Mrps30, ENSMUSG00000097411, 4833420G17Rik, Abhd6,
Rpp14, Cfap20dc, 4930455B14Rik, Ptprg, Cep15, Gm49355, Psmd6, Il3ra, Slc4a7, Gm47794, Rarb, Gm48162, Gm48321, Nr1d2, Ube2e2, Gm49341, Kcnk16, Dnajc9, Mrps16, Ndst2, Plau, Gm26660, Gm32307, Ppif, Zcchc24,
Anxa11, Dennd6a, Arf4, ENSMUSG00000090861, ENSMUSG00000114349, Tasor, Ccdc66, Wnt5a, Gm48005, Dcp1a, Rft1, Uqcc5, Bap1, Phf7, Sh3bp5, Gm49309, Galnt15, Timm23, Parg, Vstm4, Zfp488, Gm49201, Fam25a, Bmpr1a, Gm17110,
Tspan14, Prxl2a, ENSMUSG00000114196, Dydc1, ENSMUSG00000089901, Gm21010, Psmc6, Styx, Gnpnat1, Gm49123, Gm37257, Cgrrf1, ENSMUSG00000061510, ENSMUSG00000115410, Wdhd1, Socs4, Gm49150, Dlgap5, Gm48986, Otx2, Ap5m1, Exoc5, Gm37194, Klhl33, Pip4p1,
Gm49038, Rnase6, Slc39a2, Ndrg2, Hnrnpc, Supt16, ENSMUSG00000097533, Trav13-2, Oxa1l, Slc7a7, Prmt5, Ajuba, Mir686, Psmb5, Cdh24, Gm17606, 1700123O20Rik, Ppp1r3e, Efs, Gm49130, Ap1g2, Pck2, Psme1, Emc9, Tm9sf1,
Gm49747, Mdp1, Rabggta, Dhrs1, Nop9, Ltb4r2, Sdr39u1, Mphosph8, Btf3-ps18, 2410022M11Rik, Gm8971, Ift88, Il17d, Eef1akmt1, 1700039M10Rik, Sap18, Mir3077, Micu2, ENSMUSG00000097303, Fgf9, Cdadc1, Shisa2, ENSMUSG00000101797, Spata13, ENSMUSG00000115627,
Sacs, Ebpl, Ints6, Wdfy2, Mir8098, Ctsb, ENSMUSG00000097948, Mtmr9, Xkr6, Pinx1, Sox7, Mir124a-1, Mir3078, Extl3, Esco2, Scara3, Ptk2b, Trim35, 1700001G11Rik, Stmn4, ENSMUSG00000093744, Dock5, R3hcc1, Chmp7, Egr3,
Bin3, Ccar2, 9930012K11Rik, Ppp3cc, Polr3d, Mir320, Reep4, Fhip2b, Npm2, Xpo7, Med4, Htr2a, Rubcnl, Siah3, Gtf2f2, Dgkh, Vwa8, ENSMUSG00000115637, Naa16, Wbp4, Cnmd, Gm48967, Klhl1, Pibf1, Dis3,
Klf5, Gm49218, Gm41230, ENSMUSG00000115821, Tbc1d4, Commd6, ENSMUSG00000053821, Mir5130, Kctd12, Mycbp2, Scel, Obi1, Rbm26, Ndfip2, ENSMUSG00000092664, Spry2, Slitrk5, Gpc5, Gpc6, Gpr180, Sox21os1, Gm27198, Cldn10, Dnajc3, Farp1,
Zic5, ENSMUSG00000115652, Pcca, Ggact, 4930594M22Rik, Oxct1, ENSMUSG00000087221, Plcxd3, Rpl37, Ttc33, ENSMUSG00000087532, Gm49095, Rictor, Nup155, Lmbrd2, Skp2, Rai14, Gm29742, Amacr, Adamts12, Sub1, Golph3, 1810049J17Rik, Gm49277, Gm49685,
Cdh12, Cdh18, Gm48996, Mir7212, Zfp622, Gm41279, Trio, Gm49278, Marchf6, Sema5a, Snhg18, Sdc2, Cpq, Erich5, Stk3, Osr2, Vps13b, ENSMUSG00000115829, Rnf19a, Gm34150, Ywhaz, Gm34529, Gm26766, Grhl2, Gm16136,
ENSMUSG00000080408, Ncald, Ubr5, Gm49312, Klf10, ENSMUSG00000097875, Cthrc1, Rims2, Zfpm2, Rspo2, Emc2, Gm10373, Ebag9, ENSMUSG00000115738, Med30, Mal2, Taf2, Dscc1, Gm9920, Tbc1d31, 9130401M01Rik, Fbxo32, Gm15943, Klhl38, Gm24041,
Zfp572, Sqle, Gm48947, Gm37947, Asap1, ENSMUSG00000115646, Dnaaf11, Tmem71, St3gal1, Khdrbs3, Fam135b, Ago2, ENSMUSG00000099958, Gpr20, Arc, Them6, Zfp41, Top1mt, Eef1d, Tigd5, Zfp623, ENSMUSG00000116120, Mapk15, Sack1h, Iqank1,
Eppk1, Smpd5, Exosc4, Cyc1, Hgh1, Mroh1, Scx, Dgat1, Vps28, Kifc2, Zftraf1, Gpt, C030006K11Rik, Zfp647, Rbfox2, Foxred2, Cacng2, ENSMUSG00000092375, Pvalb, C1qtnf6, Gm36738, Nol12, Gm10865, H1f0, Gm49544,
ENSMUSG00000116287, Ankrd54, Micall1, Pick1, Gm49486, Maff, Josd1, Sun2, Gm16576, Cbx6, Npcd, Rpl3, ENSMUSG00000105167, Gm24204, Mir6957, Tnrc6b, Mrtfa, 4930483J18Rik, Slc25a17, Xpnpep3, Rbx1, Ep300, ENSMUSG00000103520, Rangap1, Zc3h7b,
Tob2, Gm49476, Aco2, Phf5a, Ndufa6, Serhl, Rrp7a, Poldip3, Rnu12, Gm49463, A4galt, ENSMUSG00000075511, Ttll12, Pnpla3, Mir6392, Rtl6, Arhgap8, Gm20556, Phf21b, Nup50, Gm6847, Ribc2, Smc1b, Gm49539, Ppara,
Gtse1, ENSMUSG00000115880, B230214G05Rik, Brd1, Creld2, Alg12, ENSMUSG00000093831, Tubgcp6, Mapk12, Sbf1, Adm2, Ncaph2, Lmf2, Sco2, C230037L18Rik, Arsa, Mir7648, Cpne8, Yaf2, Twf1, Tmem117, ENSMUSG00000097643, 4833422M21Rik, Slc38a1, Slc38a2,
Gm38144, Rpap3, Kansl2, Cacnb3, Drc2, Prkag1, Lmbr1l, Tuba1a, Gm49450, Troap, Gm34284, Spats2, Tmbim6, Nckap5l, Faim2, ENSMUSG00000096448, Aqp6, Racgap1, Smarcd1, Gm17349, ENSMUSG00000116250, Gm16537, Cers5, ENSMUSG00000090500, Larp4,
ENSMUSG00000100084, Tmt1a, Tfcp2, Gm49492, Slc4a8, ENSMUSG00000115912, Fignl2, Acvr1b, Nr4a1, Atg101, Gm49501, Eif4b, Spryd3, Rarg, Espl1, Gm49479, Aaas, Gm36246, Prr13, Map3k12, Npff, Gm4544, Atp5mc2, Mir688, Hoxc11,
Hoxc4, ENSMUSG00000102297, Gm28265, Copz1, Zfp597, Crebbp, Adcy9, Pam16, Mgrn1, Anks3, Dnaaf8, Rogdi, Eef2kmt, ENSMUSG00000008658, Pmm2, Tmem186, Usp7, Atf7ip2, Tekt5, Nubp1, Dexi, Clec16a, Snn, ENSMUSG00000076258, Snx29,
Cpped1, Ercc4, Parn, A930007A09Rik, Rrn3, Pdxdc1, Nde1, Marf1, Ube2v2, Mzt2, Cebpd, Ppm1f, Mapk1, Sdf2l1, Ube2l3, Tmem191, P2rx6, Lrrc74b, Smpd4, Dgcr2, Gm20518, Ess2, AA914427, Prodh, Ranbp1,
Trmt2a, Cdc45, Ufd1, Hira, Mrpl40, Camk2n2, Psmd2, Fam131a, Clcn2, Polr2h, Ephb3, Magef1, Map3k13, 1300002E11Rik, Tmem41a, Tra2b, Gm15651, ENSMUSG00000116996, Rtp4, Gm37419, Gm49518, Lpp, P3h2, Fgf12, Opa1,
ENSMUSG00000097621, Lsg1, ENSMUSG00000116570, Acap2, Ppp1r2, Bdh1, Gm15743, Pigx, Cep19, Gm25848, Dynlt2b, Pcyt1a, Lmln, Osbpl11, Hacd2, ENSMUSG00000116840, Sec22a, Sema5b, Parp9, Dtx3l, Fam162a, Mix23, Ildr1, Gm49600, Polq,
Ndufb4, Btnl12, Lrrc58, Gsk3b, Cfap91, Cox17, ENSMUSG00000095464, Adprh, ENSMUSG00000097576, Timmdc1, Poglut1, Gm17103, Arhgap31, Boc, Mir3081, Rmp64, Cd200, Abhd10, Cip2a, Dzip3, Bbx, ENSMUSG00000022639, ENSMUSG00000102101, Senp7, Filip1l,
Col8a1, ENSMUSG00000086827, St3gal6, Riox2, Crybg3, Arl13b, Gm22769, 4930453N24Rik, Zfp654, 4930500H12Rik, Gm21816, Cxadr, Btg3, ENSMUSG00000084671, ENSMUSG00000116888, Mir155hg, Gm26153, ENSMUSG00000088249, Atp5pf, App, Adamts1, Hemk2, Grik1, Cldn8, Sod1,
ENSMUSG00000116582, Mis18a, Eva1c, Cfap298, ENSMUSG00000116607, Synj1, Gm49614, Olig2, Ifnar2, ENSMUSG00000116782, A930006K02Rik, Gm49626, Gm49625, Ifnar1, Son, Gart, Donson, Gm10785, Atp5po, ENSMUSG00000087190, Clic6, Runx1, Mir802, Vps26c, Dyrk1a,
1600002D24Rik, Psmg1, Get1, Lca5l, Mx2, C2cd2, ENSMUSG00000097874, A630089N07Rik, ENSMUSG00000023795, Gm4829, Tiam2, Serac1, Gtf2h5, Gm29719, Dynlt1b, Dynlt1c, Rnaset2b, Gm49721, Fndc1, Mpc1, Gm16168, Agpat4, Map3k4, 4732491K20Rik, Mas1,
Smok2b, Thbs2, Fam120b, Tbp, Pdcd2, Prdm9, Chd1, Lix1, Zfp983, ENSMUSG00000117070, Zfp760, Zfp947, Zfp994, Gm7072, Zfp944, Zfp758, Zfp945, Tnfrsf12a, Cldn9, Gm53023, Srrm2, Elob, Amdhd2, Atp6v0c, Tbc1d24,
ENSMUSG00000085185, Ntn3, Tedc2, Rnps1, D330041H03Rik, Eci1, Mlst8, Traf7, Snord60, Rab26os, ENSMUSG00000080342, Npw, Rps2, Snora64, Snora78, ENSMUSG00000090101, Hs3st6, Meiob, Hagh, Fahd1, Spsb3, Nubp2, Mrps34, Eme2, Mapk8ip3,
Jpt2, Tsr3, Gnptg, Prss29, Tekt4, Cerox1, Lmf1, 4930541O19Rik, Gm50312, Haghl, Metrn, Fbxl16, Jmjd8, Wdr90, Pigq, D630044L22Rik, Nme4, Axin1, Neurl1b, ENSMUSG00000118107, Dusp1, Crebrf, Bnip1, Kifc5b, Phf1,
Mir3083, Ggnbp1, Bak1, Lemd2, Gm49773, Nudt3, Gm49741, Ilrun, Gm49801, Tcp11, Gm50238, Def6, Fance, Rpl10a, Gm49889, Tead3, ENSMUSG00000088022, ENSMUSG00000117084, Fkbp5, Clps, Srpk1, Slc26a8, Mapk14, Kctd20, ENSMUSG00000117080,
Gm23887, Srsf3, Gm16196, ENSMUSG00000098994, Cdkn1a, ENSMUSG00000117050, Gm36199, Pim1, Gm26885, ENSMUSG00000086534, Btbd9, Gm50240, Gm50245, Glo1, Glp1r, Gm50249, Abcg1, Rsph1, Pde9a, Gm50102, Wdr4, Gm50103, Gm50108, Gm50455, Sik1,
Wiz, Cyp4f16, Gm50036, Zfp811, Zfp799, Cyp4f13, Cyp4f41-ps, Zfp472, Zfp563, Zfp101, Adamts10, Marchf2, Rab11b, ENSMUSG00000090952, Angptl4, Kank3, Ndufa7, Rps28, Cd320, Daxx, BC051226, Gm19412, Rgl2, B3galt4, H2-K2,
H2-K1, H2-DMa, Tap1, Gm20496, Pbx2, Ppt2, Gm20460, Atf6b, Dxo, Whr1, Ehmt2, Neu1, 1110038B12Rik, Gm25744, Msh5, Clic1, Ddah2, Csnk2b, Gpank1, D17H6S53E, Gm20522, Prrc2a, Gm17705, Atp6v1g2, Nfkbil1,
Cchcr1, Tcf19, Vars2, Mdc1, Ppp1r18, Abcf1, Gnl1, Prr3, H2-T24, H2-T23, H2-T13, Rpp21, Ppp1r11, Adgrf1, Pla2g7, 1700071M16Rik, Slc25a27, Cyp39a1, Enpp4, Clic5, Aars2, Nfkbie, 1600014C23Rik, F630040K05Rik, Gm49805,
Polr1c, Yipf3, Dlk2, Abcc10, Zfp318, Srf, Ptk7, Cul7, Pex6, Gnmt, Cnpy3, Pex39, Trerf1, AI661453, Cimip3, Ccnd3, Gm20517, Bysl, Med20, Tfeb, Mdfi, Foxp4, ENSMUSG00000021545, A730006G06Rik, Nfya,
Oard1, Apobec2, Daam2, Plcl2, Tbc1d5, Satb1, Rab5a, Kat2b, Sgo1, Pot1b, Zfp959, Zfp119b, Mpnd, Ubxn6, Dpp9, Mir7b, A230051N06Rik, Kdm4b, Ptprs, Rpl36, Ndufa11, Clpp, Khsrp, Gm17228, ENSMUSG00000093051,
Fbxl17, Gm49862, Fer, A930002H24Rik, Gm49871, Ddx11, Mtcl1, Gm49937, Rab12, Arhgap28, Gm49944, Zbtb14, ENSMUSG00000073374, Dlgap1, Gm20703, Ndc80, Mettl4-ps1, Spdyaos, Clip4, Lbh, Spast, Strn, Heatr5b, Gpatch11, Eif2ak2,
Cebpzos, Cyp1b1, Galm, Srsf7, Ttc39d, Dhx57, Morn2, Sos1, Slc8a1, Pkdcc, Rpl21-ps7, Zfp36l2, Thada, Epas1, ENSMUSG00000117486, Msh6, Fbxo11, Foxn2, ENSMUSG00000071033, Gm1976, Gm20939, Cul2, Bambi, Gm10556, Zeb1,
ENSMUSG00000063087, ENSMUSG00000103138, Mkx, ENSMUSG00000117356, Mpp7, Gm18763, Fzd8, Ccny, Colec12, Usp14, Abhd3, 4930563E18Rik, Rbbp8, Gm50069, Rmc1, ENSMUSG00000117536, E430002N23Rik, Aqp4, A830021F12Rik, Ttr, Gm16090, Trappc8, Gm7758, Gm50049, Asxl3,
Nol4, Ino80c, Galnt1, Rprd1a, Slc39a6, Elp2, Mocos, Fhod3, ENSMUSG00000054745, Tpgs2, AW554918, Celf4, Rit2, Slc25a46, ENSMUSG00000092124, Polr2d, Gm26533, Wdr33, Sft2d3, Gpr17, Ercc3, Bin1, ENSMUSG00000097413, Wdr36, Stard4,
Epb41l4aos, Gm23639, Srp19, Reep5, Fam13b, Brd8, Kif20a, Cdc25c, ENSMUSG00000097755, Fam53c, Kdm3b, Hspa9, Ctnna1, Gm50145, Snhg4, Matr3, Ube2d2a, Gm50399, C330008A17Rik, Pura, Pfdn1, Sra1, Cd14, Tmco6, Wdr55,
Pcdhgb7, Diaph1, Fchsd1, Pcdh1, ENSMUSG00000089983, Pcdh12, Rnf14, Gm23205, Gm50344, Ndfip1, Arhgap26, Nr3c1, Yipf5, Prelid2, Rbm27, Gm4013, Tcerg1, Ppp2r2b, Dpysl3, Spink1, Dcp2, ENSMUSG00000118074, Gm38337, Pggt1b, Ccdc112,
Tmed7, Eif1a, Cdo1, Ap3s1, Lvrn, Commd10, ENSMUSG00000117588, ENSMUSG00000093158, Gm49975, Dtwd2, Gm16283, ENSMUSG00000086600, Srfbp1, Sncaip, Snx2, Csnk1g3, 9330117O12Rik, Phax, Aldh7a1, ENSMUSG00000118153, C330018D20Rik, Prrc1, Slc12a2, Slc27a6, Gm23270,
Isoc1, Dctn4, Rbm22, Synpo, Ndst1, Camk2a, Bvht, Grpel2, 1500015A07Rik, Adrb2, Gm9949, 2700046A07Rik, Napg, Txnl1, Wdr7, Onecut2, Fech, Nars1, Gm50352, ENSMUSG00000114210, Gm22567, Malt1, ENSMUSG00000117860, Zfp532, ENSMUSG00000117992,
Lman1, Gnal, Chmp1b, Gm50169, Spire1, Ptpn2, Cep192, 4930549G23Rik, Ldlrad4, Rnmt, Mims1, Mc5r, 4930503L19Rik, Stard6, Mbd2, Ska1, Cfap53, Acaa2, ENSMUSG00000088689, Gm23119, Lipg, BC031181, Gm50313, Gm20544, 2900057B20Rik,
Smad2, Ier3ip1, ENSMUSG00000117732, Ark2n, ENSMUSG00000056682, Atp5f1a, Epg5, Gm50177, Pard6g, Kcng2, Ctdp1, Nfatc1, Atp9b, Mbp, Gm50350, ENSMUSG00000117888, 4930445N18Rik, Zfp516, 4930592I03Rik, Gm52988, Ptgr3, Cndp2, Timm21, Fbxo15, Gm50386,
Socs6, Rttn, Mir6359, Tmx3, ENSMUSG00000117739, Gm50375, Kmt5b, Unc93b1, ENSMUSG00000024869, Gm16312, Nudt8, 4833408A19Rik, Gstp1, Cdk2ap2, Aip, Tbc1d10c, Ppp1ca, Gm50251, Gm50230, Clcf1, ENSMUSG00000117873, ENSMUSG00000117718, Rhod, A930001C03Rik, Syt12,
Lrfn4, Ccs, Ccdc87, Actn3, Zdhhc24, B4gat1, Gm50388, Brms1, Rin1, Yif1a, Rab1b, Sf3b2, Gm50203, Cst6, Sart1, ENSMUSG00000117959, Fosl1, Fibp, Ovol1, ENSMUSG00000117861, Rnaseh2c, Kat5, Rela, Sipa1, Ehbp1l1,
Gm16538, Znrd2, Gm50387, Gm37376, Neat1, ENSMUSG00000098974, ENSMUSG00000098986, Cdc42ep2, Pola2, Capn1, Mrpl49, Fau, Znhit2, Tm7sf2, Cdca5, Zfpl1, Sac3d1, Cdc42bpg, Men1, Map4k2, Esrra, Catsperz, Gpr137, Plcb3, Fkbp2,
Fermt3, Gm54798, Cox8a, Naa40, ENSMUSG00000099923, Plaat3, Slc3a2, Gm25855, Gm25894, ENSMUSG00000108414, Wdr74, Nxf1, Tmem179b, Hnrnpul2, Ttc9c, Gng3, Ubxn1, Snora57, 1810009A15Rik, Mir5136, Gm49416, B3gat3, Mta2, Tut1, Incenp,
ENSMUSG00000118100, Gm50324, Fads2, Fen1, Tmem258, Syt7, Sdhaf2, Cpsf7, Tmem138, Cyb561a3, Tmem132a, Tmem109, Ms4a10, Ms4a18, Stx3, Osbp, Zfp91, Lpxn, Gm44505, ENSMUSG00000090147, Prune2, Gcnt1, Rfk, D030056L22Rik, Aldh1a7,
1110059E24Rik, Gm50136, Klf9, Mir1192, Smc5, Ptar1, Entrep1, Fxn, Pip5k1b, ENSMUSG00000117979, Gm26207, Pum3, D930032P07Rik, Cdc37l1, Jak2, Insl6, Ric1, Gm50373, Il33, Gldc, Cstf2t, Gm50210, Minpp1, Gm54639, Papss2,
Fas, Kif20b, Kif11, Exoc6, Tbc1d12, Hells, Cyp2c38, Pdlim1, Tctn3, Zfp518a, Mir8092, Blnk, Arhgap19, Frat1, Rrp12, Pgam1, Gm23113, Ankrd2, Marveld1, Zfyve27, Hps1, Gm16244, Got1, Slc25a28, BC037704,
Erlin1, Chuk, Ndufb8, Hif1an, Gm26644, Mir6405, 4930414N06Rik, Sema4g, Mrpl43, Twnk, Pdzd7, ENSMUSG00000117848, Fbxw4, Npm3, Gm15491, Oga, Gm50196, Ldb1, Pitx3, 4833438C02Rik, Gm24610, Arl3, Sfxn2, Borcs7, Cnnm2,
Nt5c2, Taf5, Stn1, ENSMUSG00000096704, Gsto1, Gsto2, ENSMUSG00000092966, Itprip, Mxi1, ENSMUSG00000118369, Smc3, Gpam, Mir6715, Acsl5, Zdhhc6, Vti1a, Tcf7l2, Casp7, Gm50100, Gm50285, 1810018F18Rik, Spmip5, Eno4, Shtn1, Rab11fip2,
ENSMUSG00000091378, Nanos1, Sfxn4, Nmt2, Acbd7, Cdnf, Msantd7, Hspa14, Fam107b, Gm13189, Prpf18, Bend7, Nudt5, Cdc123, Sec61a2, ENSMUSG00000085818, Upf2, Proser2, Gata3, ENSMUSG00000025783, Gata3un, Taf3, ENSMUSG00000103570, Atp5f1c, Kin,
Itih2, Itih5, Pfkfb3, Ankrd16, Fbh1, C1ql3, Gm37356, ENSMUSG00000099246, Trdmt1, Stam, Stamos, Gm13324, Gm13330, Skida1, ENSMUSG00000086340, Mllt10, Carlr, Msrb2, Ptf1a, Gpr158, Pdss1, ENSMUSG00000069136, Abi1, Spopl, Arrdc1,
Noxa1, Gm13387, Nrarp, Ndor1, Tmem203, Man1b1, Uap1l1, Sapcd2, Phpt1, Tmem141, ENSMUSG00000087612, Ubac1, Lhx3, Snapc4, Gm13563, Inpp5e, Gm13568, Egfl7, Gm20532, Snora17, Med22, Rpl7a, Gm23969, Surf2, Surf1,
Slc2a6, Brd3os, Brd3, Col5a1, ENSMUSG00000085766, Mrps2, Gfi1b, Ak8, Spaca9, Setx, Rapgef1, Urm1, Cercam, ENSMUSG00000088348, Gle1, Pkn3, Zer1, Spout1, Kyat1, Lrrc8a, ENSMUSG00000100747, Nup188, Dolk, Sh3glb2, Dolpp1,
Ier5l, Cstad, Mir3089, 1700001O22Rik, BC005624, Fnbp1, Gm13427, LOC139307843, Gm13442, Nup214, Golga2, Eeig1, Dpm2, St6galnac6, Ak1, Tor2a, Niban2, Gm13523, Lrsam1, Rpl12, Zbtb34, ENSMUSG00000086939, Lmx1b, ENSMUSG00000052951, C230014O12Rik,
Pbx3, Fbxw2, ENSMUSG00000085599, ENSMUSG00000081421, Mrrf, Rbm18, ENSMUSG00000085141, Pdcl, Dennd1a, Gm27197, Gm13589, Psmb7, Wdr38, ENSMUSG00000085755, Rpl35, Arpc5l, Lrp1b, Qtman, Lypd6b, Mmadhc, Gm13483, Rbm43, Tnfaip6, Stam2, Kcnj3,
Nr4a2, ENSMUSG00000084938, 4930555B11Rik, Gm13531, Tanc1, ENSMUSG00000086603, Baz2b, Gca, ENSMUSG00000085029, Slc38a11, Mir6337, Csrnp3, Spc25, Dhrs9, Bbs5, Ssb, Dcaf17, Mettl8, Dync1i2, Hat1, Metap1d, Dlx1, Dlx1as, 6430710C18Rik, Sp3,
Ola1, Chrna1os, Chn1os1, Atf2, Lnpk, ENSMUSG00000087205, Mir10b, Gm28230, Hoxd4, Hoxd3, Haglr, ENSMUSG00000082152, Hnrnpa3, Gm24574, Agps, Pde11a, Rbm45, Fkbp7, Plekha3, Ccdc141, Sestd1, Cwc22, Gm13726, Frzb, Zfp804a,
Calcrl, Zdhhc5, Ypel4, Ube2l6, Fads2b, Fnbp4, Kbtbd4, Ndufs3, Ptpmt1, ENSMUSG00000091037, Celf1, Madd, Nr1h3, Ddb2, Arfgap2, Cstpp1, Zfp408, Ambra1, Mdk, ENSMUSG00000087018, Pex16, Mapk8ip1, Cry2, Slc35c1, Cd82,
Gm13818, Alkbh3, Ttc17, 2810002D19Rik, Trim44, Apip, Pdhx, Elf5, Gm13996, Abtb2, Gm13885, Cstf3, Tcp11l1, Depdc7, Qser1, Prrg4, Wt1, Wt1os, ENSMUSG00000098459, Rcn1, Pax6, Lin7c, Fmn1, Arhgap11a, Aqr,
ENSMUSG00000103562, ENSMUSG00000099470, Spred1, Fam98b, Srp14, Bub1b, Pak6, Knl1, Gchfr, Gm14137, Dnajc17, Zfyve19, Vps18, Chp1, Exd1, Nusap1, Oip5, Itpka, Rpap1, Mga, Mapkbp1, Gm28042, ENSMUSG00000087458, Jmjd7, Ehd4,
Snap23, Haus2, Lrrc57, Stard9, AV039307, Ttbk2, Tmem62, ENSMUSG00000105465, Ccndbp1, Epb42, Map1a, Gm14978, Ckmt1, Ell3, Serf2, Ctdspl2, Mageb3, B2m, Trim69, Duoxa1, Slc30a4, Bloc1s6, Bloc1s6os, Sqor, Dut,
Cep152, Eid1, Cops2, Fgf7, Dtwd1, Fam227b, Ap4e1, Itpripl1, Snrnp200, 1810024B03Rik, Stard7, ENSMUSG00000103957, Gm52974, Mrps5, Zfp661, Nphp1, Bub1, Zc3h8, Zc3h6, Gm10762, ENSMUSG00000085485, Ckap2l, Gm14023, Stk35, Nop56,
Ptpra, Mrps26, 4930473A02Rik, Ubox5, Fastkd5, Ddrgk1, Dnaaf9, Ap5s1, Mavs, Pank2, Adra1d, Prnp, Prn, Slc23a2, Gm14051, Pcna, ENSMUSG00000087377, Gpcpd1, AU019990, Gm38455, Plcb1, Pak5, Jag1, Btbd3, Ndufaf5,
Esf1, Macrod2, Kif16b, Snrpb2, Pcsk2, Pcsk2os1, Bfsp1, Rrbp1, Gm11687, Snx5, Mgme1, Kat14, Pet117, Smim26, Dtd1, Slc24a3, Naa20, Gm14114, ENSMUSG00000086509, Nkx2-2, Foxa2, Nxt1, Zfp937, Zfp1001, Acss1,
Entpd6, Nanp, Snph, Slc52a3, Scrt2, Tbc1d20, Rbck1, Trib3, Sox12, 6820408C15Rik, Zcchc3, ENSMUSG00000084935, Bcl2l1, Tpx2, Kif3b, Asxl1, 2500004C02Rik, Commd7, Bpifa3, Cdk5rap1, Zfp341, ENSMUSG00000097602, Ahcy, ENSMUSG00000109877, Itch,
Trp53inp2, Ggt7, Acss2, Trpc4ap, Procr, Mmp24os1, Gdf5, Ergic3, 6430550D23Rik, Cpne1, Rbm12, Gm28036, Nfs1, Romo1, Phf20, Cnbd2, Norad, Dlgap4, 4930405A21Rik, Myl9, Rab5if, 5430405H02Rik, Ndrg3, Rbl1, Ghrh,
Manbal, Blcap, Ctnnbl1, Tti1, Rprd1b, Gm20412, Tgm2, 1700060C20Rik, Mir7685, Gm23925, Snhg17, Gm14221, Plcg1, Mybl2, Oser1, ENSMUSG00000099632, Fitm2, ENSMUSG00000053353, Pkig, Ywhab, Stk4, Pigt, Wfdc11, Dnttip1, Wfdc3,
Ube2c, ENSMUSG00000086453, Acot8, Zswim3, Ctsa, Neurl2, Zfp335, Zfp335os, Ncoa5, Zfp663, Slc2a10, Ncoa3, Gm11464, Sulf2, ENSMUSG00000093063, Arfgef2, Cse1l, Kcnb1, 1110018N20Rik, B4galt5, ENSMUSG00000085914, Cebpb, Gm14235, Gm14261, Tshz2,
Mims2, Bmp7, Rae1, Rbm38, Gm20490, Pmepa1, Pmepa1os, Vapb, Gm18917, Nelfcd, Prelid3b, Phactr3, Taf4, 4921531C22Rik, Psma7, Ss18l1, Cables2, Dido1, Gid8, Rtel1, Zbtb46, Zfp512b, Tcea2, Rgs19, 2700069I18Rik,
Zc2hc1a, Gm16685, Hey1, Gm38001, Ralyl, Mir124a-2, Bhlhe22, Gm16093, Crh, ENSMUSG00000048106, Hltf, Agtr1b, Tnfsf10, ENSMUSG00000109716, Tnik, Rpl22l1, ENSMUSG00000103827, ENSMUSG00000085702, Sec62, ENSMUSG00000097786, Gpr160, Phc3, Skil, Kcnmb2, Pik3ca,
Gm37123, Pex5l, Ttc14, Ccdc39, Sox2ot, ENSMUSG00000092242, Atp11b, Acad9, Exosc9, Ccna2, Bltp1, Fgf2, Afg2a, Nudt6, Spry1, Gm42922, Gm43820, Ankrd50, Fat4, 6430590A07Rik, Larp1b, ENSMUSG00000103843, D3Ertd751e, Sclt1, Pcdh10,
2610316D01Rik, Slc7a11, 4930577N17Rik, Ndufc1, Naa15, Rab33b, Gm38160, 5031434O11Rik, Gm38200, Setd7, ENSMUSG00000102808, Cog6, Gm43804, ENSMUSG00000105444, Ufm1, Exosc8, Alg5, Mab21l1, Wwtr1, Gm26671, Commd2, Siah2, 4930593A02Rik, Mbnl1, P2ry1,
ENSMUSG00000102564, Arhgef26, Dhx36, Ssr3, ENSMUSG00000048916, Tiparp, 4931440P22Rik, Gm5847, Mir8120, Ptx3, Rsrc1, Mlf1, Kpna4, Sptssb, Gm20754, ENSMUSG00000077050, Gm37685, ENSMUSG00000056023, Gucy1a1, 4930565D16Rik, Fhip1a, ENSMUSG00000077517, Lrba, Cd1d1, Etv3,
Ntrk1, Mettl25b, Isg20l2, Gpatch4, Rhbg, Bglap3, Slc25a44, ENSMUSG00000103304, Lmna, Gm37584, ENSMUSG00000093390, Rxfp4, Khdc4, Gm43714, ENSMUSG00000105204, Gba1, Thbs3, Muc1, Slc50a1, Pygo2, Pmvk, Rab13, Rps27, Creb3l4, Crtc2,
Gatad2b, ENSMUSG00000105350, Chtop, Tdpoz8, S100a11, Them4, C2cd4d, Mrpl9, Oaz3, Snx27, Tuft1, ENSMUSG00000085250, Gm15264, Pogz, Rfx5, Pi4kb, ENSMUSG00000084846, Pip5k1a, Lysmd1, Scnm1, Gabpb2, Gm16740, Prune1, Mindy1, Setdb1,
Mcl1, Prpf3, Gm26594, Mrps21, C920021L13Rik, Ca14, Vps45, Otud7b, Sf3b4, ENSMUSG00000097204, Sv2a, Bola1, H2ac18, Gm20634, ENSMUSG00000105610, ENSMUSG00000074398, Lix1l, Pex11b, Gm42957, Pias3, Gphr, Gja5, Acp6, Bcl9, Gm43073,
Chd1l, Gm43075, Fmo5, Prkab2, Gm42821, Phgdh, Wars2, 4930406D18Rik, ENSMUSG00000106227, Trim45, Ptgfrn, Mab21l3, Vangl1, ENSMUSG00000089916, Gm42682, Sike1, Gm25009, Hipk1, Dclre1b, Ap4b1, Gm43064, Rsbn1, Slc16a1, Rhoc, Mov10,
St7l, Capza1, ENSMUSG00000105355, Ovgp1, Gm4540, 2010016I18Rik, AI504432, Kcna10, Lamtor5, Rbm15, Gm5279, Strip1, ENSMUSG00000078604, ENSMUSG00000089664, Gstm3, ENSMUSG00000049231, Gstm2, Gstm1, Gm12499, Gstm4, Psma5, ENSMUSG00000085102, Cfap276, Tmem167b, Taf13,
Stxbp3, ENSMUSG00000070360, Amy1, S1pr1, Gm9889, Extl2, Slc30a7, ENSMUSG00000104607, Lrrc39, Sass6, Slc35a3, Agl, Gm29736, Dpyd, Rwdd3, Gclm, ENSMUSG00000093392, Fnbp1l, Synpo2, Sec24d, Mettl14, Gm28543, Pitx2, Pla2g12a, Casp6,
Sec24b, Gm43522, ENSMUSG00000106268, Cyp2u1, ENSMUSG00000097761, Gm43116, Papss1, Ints12, Gstcd, Cxxc4, Cenpe, Manba, 4933401H06Rik, Gm42822, 4930579F01Rik, Metap1, Stpg2, Unc5c, ENSMUSG00000089737, Pdlim5, ENSMUSG00000106057, Znhit6, Ccn1, ENSMUSG00000097183, Bcl10,
2410004B18Rik, Syde2, Rpf1, Ttll7, Adgrl2, Gm43573, ENSMUSG00000105698, Dnajb4, Miga1, Pigk, Gm43400, AI606473, Lhx8, Cryz, Tyw3, Depdc1a, Plag1, Sdr16c6, Bpnt2, Tox, Rps18-ps2, Asph, ENSMUSG00000092724, Ndufaf6, Gm11827,
Ccne2, Rad54b, Fsbp, Pdp1, 1700123M08Rik, Otud6b, Decr1, Nbn, Osgin2, Cpne3, Coq3, ENSMUSG00000107859, Ndufaf4, Ufl1, Manea, Epha7, Bach2, Bach2os, Mdn1, ENSMUSG00000081592, Rragd, Srsf12, Cnr1, Akirin2, Cfap206,
Smim8, Dnaja1, Mir207, Nfx1, Nol6, Ube2r2, Dcaf12, Enho, Gm12406, Cntfr, Sigmar1, Ccl27a, Vcp, Fancg, Pigo, Tesk1, Tpm2, Gba2, Rgp1, ENSMUSG00000092675, Ccin, Clta, Rnf38, Melk, Zcchc7,
Grhpr, Zbtb5, 1700055D18Rik, Fbxo10, Tomm5, Frmpd1, Exosc3, Gm12411, Gm12408, Ncbp1, Tstd2, Hemgn, Tbc1d2, Anks6, Stx17, Tex10, Msantd3, Tmeff1, Cavin4, Nipsnap3b, Fsd1l, Tmem38b, ENSMUSG00000083985, Gm23745, ENSMUSG00000087614
